# TG(22:0/22:5(7Z,10Z,13Z,16Z,19Z)/22:5(4Z,7Z,10Z,13Z,16Z))

Organism: Homo sapiens
Source: Harmonizome dataset HMDB Metabolites of Enzymes
Set type: metabolite
Association: protein-metabolite associations by manual literature curation
Measurement: association by literature curation

Genes (34):
APOA1, MOGAT3, LIPF, DGAT2, MGLL, PNLIPRP1, CPT1A, APOA5, CD36, PLB1, APOB, CPT1B, DGAT1, APOE, APOC3, CES1, PNLIPRP2, MTTP, PNPLA4, LIPC, CPT2, CEL, LPL, LIPA, P4HB,
SLC27A1, PNLIP, APOA4, MOGAT1, CETP, MOGAT2, PNPLA3, LIPG, LIPE

Link: http://www.hmdb.ca/metabolites/HMDB46948
